Organism: Homo sapiens
Source: Alliance of Genome Resources disease annotations
Evidence codes: IAGP association of genotype and phenotype; IEA electronic annotation

Associated genes (1):
- ECHS1 (enoyl-CoA hydratase, short chain 1): implicated, IAGP | implicated via orthology, IEA based on Echs1 (Dme), Echs1 (Mmu)

Disease: mitochondrial short-chain enoyl-CoA hydratase 1 deficiency
A mitochondrial metabolism disease characterized by a spectrum of phenotypes including delayed psychomotor development, neurodegeneration, increased lactic acid, brain lesions in the basal ganglia, and dystonia that has material basis in homozygous or compound heterozygous mutation in the ECHS1 gene on chromosome 10q26.3.
Identifier: DOID:0070540
Synonyms: ECHS1D; ECHS1-RELATED CONDITION; ECHS1-RELATED DISORDERS
Parent terms: is a autosomal recessive disease; is a lipid metabolism disorder; is a Leigh disease; is a amino acid metabolic disorder
